Erinaceus concolor: curated Gene Ontology annotations
Source: UniProt-GOA
Evidence codes: ISS sequence or structural similarity

plasma membrane (cellular component, GO:0005886)
- CHRNA1 (Acetylcholine receptor subunit alpha): located in, ISS

postsynaptic membrane (cellular component, GO:0045211)
- CHRNA1: located in, ISS
